Organism: Mus musculus
Source: Enrichr library MGI Mammalian Phenotype Level 4 2024
Set type: genes associated with a phenotype
Resource: http://www.informatics.jax.org/

Genes (11):
- Anxa1 (annexin A1)
- Casp3 (caspase 3)
- Fgfr3 (fibroblast growth factor receptor 3)
- Itgb1bp1 (integrin beta 1 binding protein 1)
- Lmna (lamin A)
- Lmnb1 (lamin B1)
- Mmp2 (matrix metallopeptidase 2)
- Psen1 (presenilin 1)
- Sh3pxd2b (SH3 and PX domains 2B)
- Sp3 (trans-acting transcription factor 3)
- Wnt9a (WNT family member 9A)

Set: Abnormal Sagittal Suture Morphology MP:0003843
